Gene list: mrna polyadenylation
Species: Homo sapiens
Database: Harmonizome dataset GO Biological Process Annotations 2015
Description: The enzymatic addition of a sequence of 40-200 adenylyl residues at the 3' end of a eukaryotic mRNA primary transcript. (Gene Ontology, GO_0006378)
Link: http://amigo.geneontology.org/amigo/term/GO:0006378
Set type: biological process

Genes (28):
AHCYL1, APLP1, APP, CDC73, CLP1, CPSF1, CPSF2, CPSF3, CPSF6, CSTF1, CSTF2, CSTF3, GRSF1, LEO1, MTPAP, NUDT21, PABPC1, PABPC1L, PAF1, PAPOLB, PAPOLG, PCF11, PNPT1, SSU72, SYMPK,
TUT1, WDR33, ZC3H3
